GO term: polyphosphate kinase activity
Species: Dictyostelium discoideum
Database: Gene Ontology annotations
Description: Catalysis of the reaction: ATP + phosphate(n) = ADP + phosphate(n+1).
Identifier: GO:0008976
Synonyms: polyphosphate polymerase activity
Parent terms: is a kinase activity; is a phosphotransferase activity, phosphate group as acceptor
Aspect: molecular function
Evidence codes: IBA biological aspect of ancestor; IDA direct assay; IEA electronic annotation

Genes annotated directly (5):
- act28 (poly P kinase component): enables, IDA PMID:15496465
- arpA (actin related protein 1): enables, IDA PMID:15496465
- DDB_G0277625 (hypothetical protein): enables, IBA
- DDB_G0287759 (hypothetical protein): enables, IBA
- ppk1 (poly P kinase): enables, IDA PMID:17940044; IEA; IBA
